dUTP catabolic process
Bos taurus, Gene Ontology annotations

The chemical reactions and pathways resulting in the breakdown of dUTP, deoxyuridine (5'-)triphosphate.

Identifier: GO:0046081
Synonyms: dUTP breakdown; dUTP catabolism; dUTP degradation
Parent terms: is a deoxyribonucleoside triphosphate catabolic process; is a pyrimidine deoxyribonucleoside triphosphate catabolic process; is a pyrimidine deoxyribonucleotide catabolic process; is a dUTP metabolic process
Aspect: biological process
Evidence codes: IBA biological aspect of ancestor; IEA electronic annotation

Genes annotated directly (2):
- A0ABI0P0L4: involved in, IEA
- DUT (deoxyuridine triphosphatase): involved in, IEA; IBA
